Organism: Homo sapiens
Source: ChEA3 tissue library, other lower GI
Content: genes co-expressed with the factor in samples of this tissue

Co-expressed genes (300):
YLPM1, RBM5, HERC1, SZT2, ZNF462, ADGRA3, SBF2, DOCK1, GTF2I, TPCN2, TAF1, ERVFRD-1, STARD9, NSD1, PPP2R2B, SETD2, SMARCA2, PRDM7, GPATCH2L, KMT2A, ZNF532, BIRC6, BPTF, NEGR1, GPRASP1,
ARID1B, INO80, YEATS2, RIC1, COL19A1, FAM168A, ZMYM4, DST, CH17-472G23.4, SCAF8, ASH1L, KDM5B, CGNL1, MGA, ZNF445, TET2, ARMCX4, FOCAD, MYCBP2, LRIG2, AF131215.1, SACK1A, ALMS1, PDE4DIP, MDN1,
TP53BP1, UNC80, AKR1B15, USP34, SETD5, SYNE1, AC124312.1, ZNF211, BLTP1, DGKG, CNTN4, TESPA1, CTD-2311M21.2, TET1, RP11-1023L17.1, ADNP, HECTD4, B4GALNT2, MBD5, TIGD1, ACACA, UBR5, SMG1P1, RP11-453N18.1, RP11-317B17.4,
PTCH2, CDC42EP3P1, THADA, CDK13, FGF13, HMBOX1, USP54, ZNF460, VPS13B, IGFL4, TMEM14EP, KIDINS220, ZNF638, KANSL3, GADL1, CECR7, GPR21, NBEA, MBOAT1, ZRANB1, TULP4, NBPF12, DDHD1, AC109631.1, KMT2C,
NBPF3, CLASP2, MACF1, RTTN, RAB11FIP1P1, RGPD5, CACNA1D, RALGAPA1, RP11-460I13.6, CDH11, ARHGAP28, EP300, RABGAP1, ZNF808, BAZ2B, RP11-631M6.3, KDM1A, SCHIP1, EPG5, PSMD10P1, ANKRD17, ATXN7L3B, ADAM32, RP11-539G18.1, BMS1P17,
RP11-568G11.5, TTN, NBPF15, NOTCH2NLA, ZNF417, TASOR2, ZFYVE9, SPEN, KCNB1, ZBTB40, SMAD2, ERVW-1, FBXO15, RP5-1063M23.3, PHB1P2, ZNF805, AL023806.1, TSC1, CHD2, RP5-827A12.2, RP11-351O1.4, FRY, ERCC6L2, USP17L7, TAS2R30,
USP24, MRTFB, RPL23AP50, SMG1, ARIH1, ARHGEF9, NUTM2D, RP11-432B6.1, TPR, SETBP1, HYDIN2, RP5-1021I20.4, HMCN1, ZNF649, IGSF5, ADAM20, RP11-329J18.4, TUBGCP3, ANKRD20A19P, LIMD1, ENPP7P10, TPH2, TAS2R3, SMG1P3, RNF138P1,
AC024560.3, MSH6, PSPC1, USP6NL, NFX1, KDM3B, DHX57, CLN5, NBPF10, MED13L, SMG1P2, AC104058.1, ANKFY1, CTB-20D2.1, RP1-37M3.8, ZNF280D, NF1, ZNF333, ARID2, CEP192, USP28, ROBO2, KDM4A, CPLANE1, RP4-591B8.2,
L3MBTL1, BMPR1A, AC008072.1, PRICKLE2, NUP98, CH17-64J14.4, MCM3AP, SPG11, HLA-DPB2, RPL7P14, DDX18P5, AC004824.1, AC004824.2, NOPCHAP1, TAS2R63P, PRKDC, GPRASP2, FREM1, FTH1P24, NUP133, TTC28, AC092881.1, ANKRD6, RHOBTB1, PEX1,
FTH1P25, SF3B3, HUWE1, ATP10D, AMOTL1, NREP, ATP6V1G1P4, WFDC12, HECTD1, RP11-330C7.3, MAGI2, STAG1, KNOP1P2, NCOR1, NUP205, OR51I1, EXOC4, RP11-631M21.7, TMED11P, PARP8, MTAP, ATF7IP, PCM1, RP11-301M17.2, CHD8,
WDR7, TPTEP1, TATDN1P1, RP11-124L9.2, EFR3B, RP11-451H23.1, CEP170, EIF4B, LRBA, PRDM5, TRIP12, TTC3, DMXL2, PRELID1P3, RPS26P21, CTD-2554C21.2, TAOK1, UNC13B, PTK2, PBX1, NCAPD3, AP000705.8, AHNAK, MARK2P8, IGFL3,
RP11-484L7.2, SIN3A, AC003989.3, BLTP2, ZBED6, WDFY3, RGPD6, NR2C2, KNTC1, ZNF286A, RP11-274J7.3, PLEKHA5, NHSL2, PRH2, SECISBP2, RP11-731D1.1, RP11-641C17.3, RP11-455G16.1, UHRF2, DOP1A, TTC17, RPL13P4, NKD1, ZNF608, JMJD1C

Transcription factor: GTF2IRD2B (GTF2I repeat domain containing 2B)
